GO term: Golgi cisterna membrane
Species: Canis lupus familiaris
Database: Gene Ontology annotations
Description: The lipid bilayer surrounding any of the thin, flattened compartments that form the central portion of the Golgi complex.
Identifier: GO:0032580
Synonyms: Golgi apparatus cisterna membrane; Golgi stack membrane
Parent terms: is a organelle membrane; part of Golgi cisterna
Child terms with annotated genes: Golgi cis cisterna membrane (2); Golgi medial cisterna membrane (1); Golgi trans cisterna membrane (1)
Aspect: cellular component
Evidence codes: IBA biological aspect of ancestor; IEA electronic annotation

Genes annotated directly: located in, IEA (49):
- A0A8I3MNU4
- ATP2C1 (ATPase secretory pathway Ca2+ transporting 1)
- B4GALNT3 (beta-1,4-N-acetyl-galactosaminyltransferase 3)
- B4GALNT4 (beta-1,4-N-acetyl-galactosaminyltransferase 4)
- B4GALT2 (beta-1,4-galactosyltransferase 2)
- B4GALT3 (beta-1,4-galactosyltransferase 3)
- B4GALT4 (beta-1,4-galactosyltransferase 4)
- B4GALT5 (beta-1,4-galactosyltransferase 5)
- B4GALT6 (beta-1,4-galactosyltransferase 6)
- B4GALT7 (beta-1,4-galactosyltransferase 7)
- CHPF (chondroitin polymerizing factor)
- CHPF2 (chondroitin polymerizing factor 2)
- CHSY1 (chondroitin sulfate synthase 1)
- CHSY3 (chondroitin sulfate synthase 3)
- CSGALNACT1 (chondroitin sulfate N-acetylgalactosaminyltransferase 1)
- CSGALNACT2 (chondroitin sulfate N-acetylgalactosaminyltransferase 2)
- FUT2 (fucosyltransferase 2)
- FUT2B (fucosyltransferase 2B)
- FUT4 (fucosyltransferase 4)
- FUT5 (fucosyltransferase 5 (alpha (1,3) fucosyltransferase))
- FUT7 (fucosyltransferase 7)
- FUT8 (fucosyltransferase 8)
- GAL3ST3 (galactose-3-O-sulfotransferase 3)
- GAL3ST4 (galactose-3-O-sulfotransferase 4)
- GALNT1 (polypeptide N-acetylgalactosaminyltransferase 1)
- GALNT13 (polypeptide N-acetylgalactosaminyltransferase 13)
- GALNT2 (polypeptide N-acetylgalactosaminyltransferase 2)
- GGTA1 (glycoprotein alpha-galactosyltransferase 1)
- GOLPH3 (golgi phosphoprotein 3)
- GOLPH3L (golgi phosphoprotein 3 like)
- GPR89A (G protein-coupled receptor 89A)
- HACE1 (HECT domain and ankyrin repeat containing E3 ubiquitin protein ligase 1)
- HSPE1 (heat shock 10kDa protein 1 (chaperonin 10))
- INPP5E (inositol polyphosphate-5-phosphatase E)
- LOC476397 (beta-1,4-galactosyltransferase 3-like)
- NSG1 (neuronal vesicle trafficking associated 1)
- PSENEN (presenilin enhancer, gamma-secretase subunit)
- SAR1A (secretion associated Ras related GTPase 1A)
- SAR1B (secretion associated Ras related GTPase 1B)
- SCFD1 (sec1 family domain containing 1)
- SLC30A5 (solute carrier family 30 member 5)
- SORT1 (sortilin 1)
- ST3GAL1 (ST3 beta-galactoside alpha-2,3-sialyltransferase 1)
- ST3GAL2 (ST3 beta-galactoside alpha-2,3-sialyltransferase 2)
- ST3GAL3 (ST3 beta-galactoside alpha-2,3-sialyltransferase 3)
- ST3GAL4 (ST3 beta-galactoside alpha-2,3-sialyltransferase 4)
- ST6GAL1 (ST6 beta-galactoside alpha-2,6-sialyltransferase 1)
- ST6GAL2 (ST6 beta-galactoside alpha-2,6-sialyltransferase 2)
- UXS1 (UDP-glucuronate decarboxylase 1)

Genes annotated directly: is active in, IBA | located in, IEA (4):
- GOLGA2 (golgin A2)
- TMEM115 (transmembrane protein 115)
- TMEM87A (transmembrane protein 87A)
- TMEM87B (transmembrane protein 87B)

Further genes annotated to more specific terms (1):
- SLC30A7 (solute carrier family 30 member 7)
